Organism: Rattus norvegicus
Source: Rat Genome Database disease ontology annotations
Evidence codes: ISO sequence orthology

Genes annotated directly (3):
- Cfh (complement factor H): ISO from ClinVar PMID:11158219
- Cfi (complement factor I): ISO from ClinVar PMID:22710145
- C3 (complement C3): ISO from ClinVar PMID:14639503

Disease: C3 Glomerulopathy 3
Identifier: DOID:9008867
Synonyms: C3G3; C3 GLOMERULONEPHRITIS; CFHR5 deficiency; CFHR5 nephropathy; CFHR5-RELATED DISORDERS; nephropathy due to CFHR5 deficiency
Parent terms: is a membranoproliferative glomerulonephritis
